Gene list: CAS-1
Species: Homo sapiens
Database: Harmonizome dataset GDSC Cell Line Gene Expression Profiles
Set type: cell line
Association: gene-cell line associations by differential expression of gene across cell lines
Measurement: gene expression by microarray

High expression (196):
ZYX, BMP1, COL1A1, LIMK1, ITGA5, THY1, FTO, MAP4, CNN2, HGS, CSNK1D, HMOX1, CH25H, OPRD1, CYB5R3, GRIA3, PLXDC1, CHMP6, DBN1, GLIPR1, UBTD1, PEX26, SUPT6H, TMUB2, WDR1,
COL8A2, ARHGDIA, NF2, COL6A2, RAB5C, OR11A1, FKRP, EXOG, AREL1, POLDIP2, TAGLN, SMTN, PSMD2, NKIRAS2, DPYSL4, PAMR1, MMP14, NPLOC4, BRD9, G6PC3, ESS2, FOXO4, MAPRE1, CNP, FOSL2,
LOXL1, GALNS, COL6A1, MAP3K14, VGLL4, ACTA2, EFEMP2, CKAP4, MAPK7, GMEB2, ACTN1, PLCG1, GDF5, MAP7D1, TATDN2, MYH9, DCHS1, HCN2, KRT76, CHPF2, PCDHB8, CENPB, ACKR1, TGFB1I1, SMG6,
RRBP1, RANBP3, RGS3, PSMD3, CAVIN1, PDLIM7, PKM, PALLD, TPM4, KIFC3, ERAL1, ACTB, SCAMP4, TUBA1C, TP53, RSPH6A, RTL8C, COL1A2, PES1, DACT1, GJA5, PIP5K1C, SH3GL1, SHROOM2, RGS4,
NFIX, HSPB6, MED27, COL6A3, LMF2, NFIC, ADAM19, CCDC92, KCTD17, RHOC, TADA3, TECPR2, POM121L9P, IMPDH1, SPAG11B, YKT6, UBOX5, ATOSB, UBB, LMAN2L, EPS15P1, CUEDC1, HS3ST3B1, PPP4R2, MYLK,
GAS6, GNAI2, MXRA7, RBM15B, NUFIP1, FLNA, MED24, SYDE1, NTRK3, LRRC17, IL26, P3H4, AKAP4, GAS2L1, ASTN1, PSME3, GFRA4, EXOC7, CDIPT, NT5DC3, PLPPR2, MTCH1, GHSR, MMP9, ADORA1,
BGN, HTR2A, ABL1, MRC2, RANGAP1, NKX3-2, TBX10, OR1A2, MPP2, TNS1, CLEC16A, CMTM8, P4HA2, FZD2, MYOZ3, TMEM158, COL5A1, PIGT, RAPSN, CDC42EP1, GATAD2A, NUP188, KRT83, NMUR1, CSNK1E,
PPP2R5B, MBD3, RNF216, NAGLU, OR7A5, GPR132, GNA11, SLC38A12, FLOT1, TMEM127, SLC6A5, CLIP2, NCS1, SEC61A1, ARHGAP22, CD101, HYAL2, TAGLN2, MRTFA, UNC45A, GNB2

Low expression (139):
RMND5A, EIF4EBP2, TMEM87A, GTF3C3, CEACAM6, CEP97, MTHFSD, ASB7, TMBIM4, TKFC, RABEP1, MAPKAPK5, AFG2B, ZNF7, EPB41, TMPRSS15, STAT6, EXOC4, C1D, IARS2, PLAA, NUDT21, GHRHR, MBD5, ACTR6,
PAX4, ARID4A, MEF2A, CEBPZ, PPM1B, SPRR1A, PPCS, PRR4, NR4A2, TCIRG1, PRPF38B, TMEM135, PUM1, CD55, ACOT11, PTPN3, ZCCHC8, HERC4, ICA1, IFNAR1, FBXW7, ZNF33B, MRS2, ASIC3, RBM34,
ISOC1, ATF3, SINHCAF, RPL11, MTERF4, CBL, CDC14A, PPP1R12B, NFE2L2, TDP2, MTR, HIPK3, ADIPOR1, RPH3A, TOMM20, CCNT2, THUMPD2, RCHY1, GALK2, PTGER3, HNF1B, ACADS, SLC35A3, CEPT1, AGL,
YOD1, CWF19L1, YIPF4, CD46, TRIM66, TOE1, GCH1, TPD52, PRKCB, SYF2, E2F5, ORC4, FA2H, TFB2M, EMC2, QSER1, LEMD3, CUL7, SLC3A1, CDKN1B, ZNF37BP, KCNJ14, SGK3, ARPC3, SCRN3,
PTK2B, PLCB1, FNBP4, LOC642236, SART3, HSD17B7, SYN2, ZNF200, FANCL, SERBP1, NR2E3, CPB2, USP8, GK, USP24, PTPN4, GLB1L, CDC42SE2, BRWD1, PMS1, KIAA0485, AK2, LSM14B, HNRNPF, KRT32,
RAB26, ATF7, PPP1R14D, SC5D, METAP2, PCBP1, IMMT, DARS2, ZNF195, PCID2, ZSCAN32, PCDHGA10, LMTK1, PHIP
